FAA4
Saccharomyces cerevisiae, YeastEnrichr library PPI Hubs BioGRID 2018

Set type: interaction partners of the named gene

Genes (61):
- ACO1 (aconitate hydratase ACO1)
- ADA2 (chromatin-binding transcription regulator ADA2)
- AIM4 (Aim4p)
- BRE5 (Bre5p)
- CDC33 (translation initiation factor eIF4E)
- CLU1 (translation initiation factor 3 subunit CLU1)
- CMR1 (Cmr1p)
- CNA1 (calcineurin catalytic subunit A)
- CSE4 (centromeric DNA-binding histone H3-like protein CSE4)
- DHH1 (DExD/H-box ATP-dependent RNA helicase DHH1)
- DSN1 (MIND complex subunit DSN1)
- DSS4 (guanine nucleotide exchange factor DSS4)
- FAA4 (long-chain fatty acid-CoA ligase FAA4)
- FAT1 (long-chain fatty acid transporter FAT1)
- GCD7 (translation initiation factor eIF2B subunit beta)
- GCN1 (Gcn1p)
- GCN5 (histone acetyltransferase GCN5)
- GTR1 (Rag GTPase GTR1)
- HHF1 (histone H4)
- HHF2 (histone H4)
- HHT1 (histone H3)
- HHT2 (histone H3)
- HOG1 (mitogen-activated protein kinase HOG1)
- HRT1 (SCF ubiquitin ligase complex subunit HRT1)
- MDH2 (malate dehydrogenase MDH2)
- MMS22 (Mms22p)
- NFI1 (SUMO ligase NFI1)
- NMD2 (Nmd2p)
- OM14 (Om14p)
- PAT1 (deadenylation-dependent mRNA-decapping factor PAT1)
- PEX17 (Pex17p)
- PEX19 (Pex19p)
- PGC1 (phosphatidylglycerol phospholipase)
- PMP1 (proteolipid ATPase)
- PSR2 (putative phosphatase)
- PTC3 (type 2C protein phosphatase PTC3)
- PUF2 (Puf2p)
- RLP7 (Rlp7p)
- RPC82 (DNA-directed RNA polymerase III subunit C82)
- RPN1 (proteasome regulatory particle base subunit RPN1)
- RPN10 (proteasome regulatory particle base subunit RPN10)
- RPN11 (proteasome regulatory particle lid subunit RPN11)
- RVB1 (RuvB family ATP-dependent DNA helicase pontin)
- RVB2 (RuvB family ATP-dependent DNA helicase reptin)
- SAC6 (fimbrin)
- SBP1 (Sbp1p)
- SGF29 (Sgf29p)
- SGF73 (deubiquitination module subunit SGF73)
- SIT4 (type 2A-related serine/threonine-protein phosphatase SIT4)
- SPT7 (SAGA histone acetyltransferase complex subunit SPT7)
- SSB2 (Hsp70 family ATPase SSB2)
- SUP35 (translation termination factor GTPase eRF3)
- TAF5 (chromatin modification protein)
- TAF9 (chromatin modification protein)
- TEM1 (Ras family GTPase TEM1)
- TIF4631 (translation initiation factor eIF4G)
- URA2 (bifunctional carbamoylphosphate synthetase/aspartate transcarbamylase)
- URN1 (Urn1p)
- UTP5 (Utp5p)
- VAM6 (Vam6p)
- VTS1 (Vts1p)
